Compounds and their targets, Probes & Drugs
Organism: Homo sapiens

TAS-117: AKT3 (inhibitor; biochemical pActivity 7.36); AKT2 (inhibitor; biochemical pActivity 8.8); AKT1 (inhibitor; biochemical pActivity 8.32)
UMB58: ALAD (inhibitor)
Porphobilinogen: ALAD (inhibitor)
PD059771: ALAD (inhibitor)
PD008095: ALAD (inhibitor); HEMB (inhibitor; covalent)
PD006003: ALAD (inhibitor); HEMB (inhibitor; covalent); HEM2 (inhibitor; covalent)
S,S-(2-Hydroxyethyl)Thiocysteine: ALAD (inhibitor); PDE4B (inhibitor); TMP1 (inhibitor)
BISMUTH SUBSALICYLATE: ALB (binding agent)
Gadobenic acid: ALB (binding agent)
Patent Blue: ALB (binding agent)
Gadofosveset trisodium: ALB (binding agent)
EMTRICITABINE: ALB (biochemical pActivity 4.36); POL (inhibitor; drug target); GAG-POL (modulator)
UCM-1336: ALB (biochemical pActivity 4.55); ICMT (cellular pActivity 5.7)
LINCOMYCIN: ALB (biochemical pActivity 4.92); AMPC (biochemical pActivity 4.0)
ACORAMIDIS: ALB (biochemical pActivity 5.1); TTR (binding agent, modulator, stabiliser; biochemical pActivity 8.32; drug target)
WAY-301366: ALB (biochemical pActivity 5.22)
Semaglutide: ALB (biochemical pActivity 5.94); GLP1R (cellular pActivity 8.57)
BRILLIANT BLUE G FREE ACID: ALB (biochemical pActivity 6.5); P2RX7 (biochemical pActivity 6.39; cellular pActivity 6.26); SNCA (biochemical pActivity 5.27)
PYROPHEOPHORBIDE A: ALB (biochemical pActivity 7.05)
PD193946: ALB (inhibitor; covalent)
PD134790: ALD (covalent; biochemical pActivity 4.64)
PD193254: ALD (substrate; covalent); ALDOA (inhibitor; covalent); FBAB (substrate; covalent)
ML176 Analog: ALDH1A1 (biochemical pActivity 4.35)
BENDIOCARB: ALDH1A1 (biochemical pActivity 4.35)
WAY-627456: ALDH1A1 (biochemical pActivity 4.35)
WAY-625109: ALDH1A1 (biochemical pActivity 4.35)
WAY-352139: ALDH1A1 (biochemical pActivity 4.35)
WAY-310584: ALDH1A1 (biochemical pActivity 4.35)
BUTANONE: ALDH1A1 (biochemical pActivity 4.35)
PD229119: ALDH1A1 (biochemical pActivity 4.35)
PD229806: ALDH1A1 (biochemical pActivity 4.35)
PD231444: ALDH1A1 (biochemical pActivity 4.35); ALPL (biochemical pActivity 5.06); KDM4E (biochemical pActivity 4.6)
PD233703: ALDH1A1 (biochemical pActivity 4.35); AMPC (biochemical pActivity 4.05)
PD233145: ALDH1A1 (biochemical pActivity 4.35); AMPC (biochemical pActivity 4.6)
WAY-352066: ALDH1A1 (biochemical pActivity 4.35); FTL (biochemical pActivity 4.45); HTT (biochemical pActivity 6.25)
WAY-635755: ALDH1A1 (biochemical pActivity 4.35); GAA (biochemical pActivity 5.1); FTL (biochemical pActivity 4.5)
NP001: ALDH1A1 (biochemical pActivity 4.35); LEF (biochemical pActivity 6.5)
WAY-644963: ALDH1A1 (biochemical pActivity 4.35); LMNA (biochemical pActivity 4.65)
WAY-331912: ALDH1A1 (biochemical pActivity 4.35); NPSR1 (biochemical pActivity 4.6); FFP (biochemical pActivity 6.35)
PD228906: ALDH1A1 (biochemical pActivity 4.35); RORC (biochemical pActivity 4.6)
